Organism: Rattus norvegicus
Source: miEAA, MNDR mature

microRNAs (1):
- rno-miR-21-5p

microRNA set: Lung cancer
